Organism: Drosophila melanogaster
Source: Gene Ontology annotations
Aspect: cellular component
Evidence codes: IBA biological aspect of ancestor

Genes annotated directly (2):
- CG2875 (uncharacterized protein): part of, IBA
- l(3)07882 (lethal (3) 07882): part of, IBA

GO term: Noc4p-Nop14p complex
A heterodimer associated with precursors of the eukaryotic small ribosomal subunit, including the 90S preribosome; involved in small subunit biogenesis.
Identifier: GO:0030692
Synonyms: Nop7 complex; Nop7 subcomplex
Parent terms: is a Noc complex; part of 90S preribosome; part of preribosome, small subunit precursor
